Term: neuronal ceroid lipofuscinosis 3
Species: Homo sapiens
Database: DISEASES (Jensen lab), knowledge channel; confidence from 1 to 5
Description: A neuronal ceroid lipofuscinosis that is characterized by juvenile-onset of progressive dementia, seizures, and progressive visual failure and an ultrastructural pattern of lipopigment with a 'fingerprint' profile and has material basis in homozygous or compound heterozygous mutation in the CLN3 gene on chromosome 16p11.
Identifier: DOID:0110731
Synonyms: Batten disease; Batten Spielmeyer Vogt disease; CLN3; CLN3-RELATED DISORDER; CLN3-related neuronal ceroid lipofuscinoses; CLN3-related neuronal ceroid lipofuscinosis
Parent terms: is a autosomal recessive disease; is a neuronal ceroid lipofuscinosis

Genes annotated directly (1):
- CLN3 (CLN3 lysosomal/endosomal transmembrane protein, battenin): confidence 5, MedlinePlus
